microRNA: hsa-miR-519b-3p
Species: Homo sapiens
Database: ENCORI (starBase), predicted sites supported by Argonaute CLIP-seq

Targets (1904):
AAK1 ABCA1 ABCE1 ABCG1 ABHD10 ABHD12 ABHD2 ABHD3 ABHD5 ABI2 ABL1 ABL2 ABLIM1 ABRAXAS2 AC093884.1 AC099811.2 AC104452.1 AC120057.2 AC132217.2 ACADSB ACADVL ACBD3 ACBD5 ACER3 ACSL4
ACTL6A ACVR2B ACVRL1 ADAM19 ADAM9 ADAR ADARB1 ADCY2 ADCY6 ADD1 ADGRD1 ADIPOR2 ADORA2B ADPRHL1 ADRB1 AEBP2 AEN AFF1 AFF4 AGFG2 AGO1 AGTPBP1 AHI1 AHNAK AHR
AHRR AKAP11 AKAP5 AKAP9 AKIRIN1 AKR7A2 AKT1 AKTIP AL031708.1 AL121758.1 AL135905.2 AL136295.5 AL139011.2 AL162417.1 AL445685.3 ALCAM ALDH1A3 ALDH1L2 ALDH3A2 ALDH5A1 ALG6 ALKBH5 ALPP AMOTL1 AMPD2
ANAPC15 ANGEL2 ANK2 ANKFY1 ANKH ANKIB1 ANKMY2 ANKRD13C ANKRD17 ANKRD29 ANKRD50 ANKRD52 ANKRD54 ANKRD9 ANO6 ANXA5 AP001273.2 AP1G1 AP1S3 AP2B1 AP5B1 AP5S1 APCDD1 APH1A APMAP
APP APPBP2 APPL1 AQP1 ARCN1 AREL1 ARF3 ARFGAP2 ARFGEF2 ARHGAP1 ARHGAP12 ARHGAP24 ARHGAP29 ARHGAP31 ARHGAP35 ARHGAP42 ARHGAP5 ARHGEF17 ARHGEF18 ARHGEF3 ARID4A ARID4B ARID5B ARK2N ARL1
ARL13B ARL4A ARL4C ARL6IP1 ARL8B ARMC5 ARNT2 ARPP19 ARPP21 ASAP2 ASB1 ASB6 ASF1A ASF1B ASXL2 ATAD2 ATF5 ATF7 ATG101 ATG12 ATG16L1 ATG2A ATG2B ATL3 ATM
ATMIN ATP11B ATP13A3 ATP2B1 ATP2B4 ATP2C1 ATP6V0A2 ATP6V0E1 ATP6V1C1 ATP6V1D ATP8B1 ATRN ATXN1 ATXN1L ATXN3 AZIN1 BACE1 BACH1 BAG5 BAHD1 BAMBI BAZ1B BAZ2A BBX BCCIP
BCL11B BCL2L11 BCL2L2 BCL7A BCOR BDKRB2 BECN1 BEND4 BEND7 BFAR BHLHE41 BICD2 BIRC5 BIRC6 BLCAP BMP6 BMPR2 BNC2 BNIP2 BNIP3L BRF1 BRMS1L BROX BRWD1 BSCL2
BTBD10 BTBD7 BTF3L4 BTG1 BTG3 BTN3A1 BUD23 C18orf32 C2CD2 C3orf38 C3orf52 C5 C5orf24 C6orf120 C9orf40 CAAP1 CABLES1 CACUL1 CADM2 CALCOCO2 CALD1 CALM1 CALU CAMK2N1 CAMK2N2
CAMSAP2 CAMTA1 CAMTA2 CANX CAPN15 CAPN7 CAPNS1 CAPRIN1 CAPRIN2 CAPZA1 CARD8 CARHSP1 CASP2 CASP7 CASP8 CAV1 CBFB CBX1 CBX6 CBX7 CCDC137 CCDC14 CCDC3 CCDC32 CCDC47
CCDC6 CCDC71L CCDC88A CCDC93 CCND1 CCND2 CCNG2 CCNI CCNJ CCP110 CCS CCSAP CCSER2 CD164 CD274 CD44 CD46 CD69 CD99L2 CDC23 CDC37L1 CDC42BPB CDC42EP3 CDC50A CDCA7L
CDH13 CDK12 CDK2 CDK2AP2 CDK6 CDKN1A CDKN2B CDS1 CDV3 CEBPZOS CELF1 CELF2 CELSR2 CEMIP2 CENPN CENPQ CEP120 CEP164 CEP170 CEP170B CEP192 CEP350 CEP43 CEP55 CEP57
CEP97 CERCAM CERS6 CFL2 CHAF1A CHD2 CHD5 CHD9 CHERP CHIC1 CHML CHMP3 CHRM2 CHRNA2 CHST3 CHTOP CHURC1 CIP2A CIT CLCC1 CLCN6 CLDN12 CLIC4 CLIP4 CLOCK
CLSTN1 CLTC CLUH CMKLR1 CMPK1 CMTM3 CMTM4 CMTM6 CMTR2 CNIH1 CNNM3 CNOT12 CNOT4 CNOT6 CNOT6L CNOT7 CNTNAP2 COA5 COL4A2 COMMD6 COMMD7 COPS2 COPS3 COQ7 COX10
COX15 COX20 COX7A2L CPD CPEB2 CPNE1 CPOX CR2 CRAMP1 CRCP CREB1 CREB3L2 CREB5 CREBRF CREBZF CRIM1 CRK CRKL CROT CRTC2 CRY2 CRYBG3 CSDE1 CSF1 CSGALNACT1
CSNK1A1 CSNK1G1 CSRNP1 CSRNP3 CSTB CTDSPL CTSA CTSB CTSS CUL1 CUL3 CUX1 CUX2 CX3CL1 CXCL6 CXCL8 CYB5B CYB5R3 CYB5R5 CYBRD1 CYP26B1 DAB2 DAD1 DAZAP2 DCAF1
DCAF7 DCAF8 DCBLD2 DCLRE1B DCP2 DCTN4 DCUN1D1 DCUN1D3 DCUN1D4 DDHD1 DDI2 DDIAS DDOST DDX3X DDX3Y DDX5 DDX56 DDX6 DEDD DEF8 DEK DENND10 DENND11 DENND5B DERL2
DGCR8 DGKE DHDDS DHX33 DHX40 DICER1 DIDO1 DKK1 DLG3 DLG5 DMRT3 DMRTA2 DNAJA1 DNAJA2 DNAJB9 DNAJC27 DNAJC5 DNAJC9 DNASE2 DNM1L DORIP1 DPP8 DPYSL2 DST DSTYK
DTX3L DUSP2 DUSP22 DUSP3 DUT DYNC1LI2 DYNLT1 DYNLT3 DYRK1A DYRK2 E2F1 E2F2 E2F3 E2F7 ECT2 EDA2R EDEM1 EEA1 EEF2K EEIG1 EEIG2 EFCAB14 EFNA5 EFNB1 EFR3A
EGLN3 EIF1AD EIF2S1 EIF4B EIF4EBP2 EIF4G2 EIF5A2 ELAVL2 ELK3 ELK4 ELOVL6 EMSY ENPP4 ENPP5 ENTPD4 ENTPD5 EPAS1 EPC1 EPC2 EPHA2 EPHA4 EPHA7 EPHB4 EPS8 ERAP1
ERBB3 ERBIN ERC1 ERCC4 ERCC6 EREG ERGIC1 ERO1A ERO1B ESR1 ESRP1 ETF1 ETNK1 ETV1 EXOC4 EXOC8 EZH1 EZH2 EZR F2R F3 FAABTP FAF2 FAM110C FAM117A
FAM120A FAM120C FAM13A FAM13B FAM168B FAM169A FAM177A1 FAM199X FAM219B FAM222B FAM3A FAM3C FAM78A FAM8A1 FANCM FASTK FBH1 FBLN1 FBXL18 FBXL3 FBXL5 FBXO10 FBXO11 FBXO21 FBXO28
FBXO31 FBXO45 FBXW11 FCHO2 FEM1B FEM1C FEZ2 FGD4 FGFR1 FHIP2A FHIP2B FICD FIGNL1 FITM2 FJX1 FKBP14 FKBP9 FKTN FMNL2 FMNL3 FMR1 FNBP1L FNDC3A FNIP1 FOXA1
FOXF2 FOXJ2 FOXJ3 FOXK2 FOXO3 FOXP1 FOXQ1 FOXRED2 FRMD4A FRMD6 FRS2 FRYL FUCA2 FURIN FXR1 FYCO1 FZD3 FZD4 FZD6 G3BP1 G3BP2 GAB1 GABARAP GABPB1 GABRA1
GADD45B GAK GALK2 GALNT13 GALNT4 GAN GAS1 GAS7 GATAD1 GATAD2B GATD1 GBF1 GBP3 GCC2 GCNT3 GCNT4 GDAP1 GDF11 GDNF GFAP GHITM GID4 GID8 GIGYF1 GIMAP1-GIMAP5
GIMAP5 GIPC2 GIT2 GJA1 GK5 GLCE GLE1 GLO1 GLUL GMEB1 GMFB GNB4 GNB5 GNPDA2 GNPTAB GNS GOLGA1 GOLGA3 GOLM1 GOLM2 GOPC GOSR1 GP2 GPAM GPATCH2
GPATCH8 GPBP1 GPR107 GPR137B GPR137C GPR176 GPR180 GRAMD1A GRB10 GRHL1 GRHL2 GRIN2A GRK3 GSE1 GTPBP10 GTPBP4 GUCD1 GUCY1A1 H1-0 H2AZ2 H4C8 HABP4 HACD3 HADHB HAUS6
HAUS8 HBP1 HECA HECTD2 HEG1 HELZ2 HEY2 HIF1A HIF1AN HIP1R HIPK2 HIPK3 HIVEP1 HIVEP2 HK1 HMGA2 HMGB3 HNRNPUL1 HNRNPUL2 HNRNPUL2-BSCL2 HOOK3 HOXA3 HOXB3 HP1BP3 HPGD
HPS5 HSD17B11 HSPA13 HSPA4L HSPA8 HTD2 HYCC2 ICMT IER3IP1 IFIT5 IFNAR1 IFNAR2 IFNLR1 IGDCC3 IGF1R IGF2 IGF2BP1 IGF2R IGHMBP2 IKBIP IKZF2 IL1RAP ILF3 IMPDH1 INHBB
INHBE INO80D INPP5F INTS6 INTS6L IP6K1 IPCEF1 IPO5 IPO8 IPO9 IQSEC1 IQSEC2 IRAK2 IRF1 IRF2 IRF2BP2 IRF8 IRF9 IRX4 ITCH ITFG1 ITGA11 ITGA4 ITGB8 ITPKB
ITPR1 ITPRID2 ITPRIPL2 JAK1 JAKMIP1 JCAD JOSD1 JPT1 JPT2 JRK JUNB KAT6A KATNAL1 KBTBD2 KBTBD6 KCNJ10 KCNJ8 KCTD10 KCTD20 KDM1B KDM2A KDM5B KDM6B KEAP1 KHNYN
KIAA0513 KIAA1191 KIAA1671 KIF13A KIF14 KIF16B KIF1A KIF1B KIF23 KIF3B KIF5A KIT KLF10 KLF11 KLF3 KLHDC10 KLHL12 KLHL15 KLHL2 KLHL20 KLHL21 KLHL24 KLHL28 KLHL42 KMT2A
KMT2B KMT2C KMT5B KPNA1 LAMC1 LAMP1 LAMP2 LAMP3 LAMTOR1 LAMTOR5 LAPTM4A LARP1 LARP1B LARP4 LARP4B LASP1 LATS2 LCLAT1 LCOR LCORL LDAF1 LDLR LDLRAD3 LDLRAP1 LETMD1
LGALSL LIF LIMA1 LIMD1 LIMK1 LIN52 LIN7C LIPT1 LNPEP LNX2 LONP2 LPCAT2 LPGAT1 LPXN LRATD2 LRCH1 LRIG1 LRP6 LRPAP1 LRPPRC LRRC57 LRRC58 LSM14B LTBP2 LTV1
LUC7L LUC7L2 LUZP1 LYPD6 LYSMD3 LZIC M6PR MAB21L1 MAK16 MAL2 MALT1 MAML1 MAML3 MAN1C1 MAP1B MAP3K1 MAP3K12 MAP3K14 MAP3K2 MAP3K20 MAP3K3 MAP3K5 MAP3K7 MAP3K9 MAP4
MAP4K4 MAP7 MAPK1 MAPK6 MAPK8 MAPKAPK2 MAPRE1 MAPRE3 MARCHF5 MARCHF8 MARK2 MASTL MAT2A MAT2B MATCAP2 MBD2 MBD4 MBNL1 MBNL3 MBOAT2 MCC MCCC2 MCL1 MCM3 MCM7
MCPH1 MDFIC MDM4 MECP2 MED12L MED14 MED17 MED9 MEF2A MEGF9 METTL14 METTL3 METTL4 MEX3D MFAP3L MFF MFSD8 MGA MGAT4A MGST1 MID1 MIDN MIER2 MIER3 MIGA1
MIGA2 MIMS1 MINDY2 MINK1 MIOS MKLN1 MKNK2 MKRN1 MKRN3 MLLT1 MLLT10 MLLT6 MLXIP MMD MME MMP14 MMP2 MMP3 MNT MOB1B MON2 MORF4L1 MOSMO MOSPD2 MPDU1
MPZL1 MPZL2 MRE11 MRI1 MRPL10 MRPL17 MRPL19 MRPL24 MRPL43 MRPS16 MRPS25 MRTFB MSANTD4 MSL1 MSMO1 MSTO1 MTERF4 MTF1 MTFR2 MTHFR MTMR3 MTMR4 MTPAP MTPN MTUS1
MVK MXD1 MXI1 MYB MYBL1 MYCN MYH10 MYL12B MYLK MYNN MYO1C MYO9A MYT1L N4BP1 NAA25 NAA30 NAA40 NAA50 NAB1 NABP1 NACC2 NAGK NAGPA NAV2 NBEA
NBEAL2 NBL1 NCEH1 NCKAP5 NCOA3 NCOA7 NCR3LG1 NDEL1 NDUFAF3 NECAP1 NECTIN1 NEDD4 NEDD4L NEO1 NETO2 NF2 NFAT5 NFATC2IP NFIA NFIB NFIC NFYA NHSL3 NIBAN1 NICN1
NID2 NIN NIPA1 NIPAL1 NKIRAS1 NLGN2 NNAT NNT NOB1 NOVA1 NPAS2 NPAT NPC2 NPEPPS NPHP3 NPLOC4 NPM1 NPTX1 NPTXR NR1D2 NR2C2 NR2F2 NR3C1 NR4A2 NR4A3
NRBP1 NREP NRIP1 NRP2 NSD2 NSL1 NT5E NTM NTN4 NUAK1 NUDT11 NUDT16 NUDT3 NUFIP2 NUP43 NUP62 NXF1 NXPE3 OCRL OGA OGT OLIG1 ORAI1 ORMDL3 OSR2
OSTM1 OTUD4 OTUD7B OTULIN OTX1 OXR1 P2RX4 PAFAH1B1 PAFAH1B2 PAK2 PALLD PALM PALM2AKAP2 PALS1 PAM PAN3 PANK3 PAPOLA PARD6B PARP1 PAX6 PBK PBRM1 PBX3 PCDHAC1
PCMTD1 PDCD1LG2 PDCD4 PDCD6-AHRR PDE3B PDE5A PDGFB PDGFRA PDPN PDPR PDRG1 PDS5A PDZD11 PEAK1 PECAM1 PER1 PEX5L PFKFB3 PFKP PFN2 PGAP1 PGAP6 PGM2L1 PGM5 PGP
PHACTR2 PHACTR4 PHC3 PHF1 PHF14 PHF2 PHF23 PHF6 PHIP PHLPP2 PHTF2 PI4K2A PIGA PIGM PIGS PIK3C2A PIK3CB PIK3R1 PIKFYVE PIP4K2A PIP4P1 PKD1 PKD2 PKIA PKMYT1
PKN2 PKNOX1 PLAG1 PLAGL2 PLCB1 PLD1 PLEKHA3 PLEKHO2 PLPP3 PLSCR4 PLXNA1 PLXNA2 PNKD PNPLA3 POC1B-GALNT4 POFUT1 POGK POGLUT3 POGZ POLE3 POLE4 POLK POLQ POLR1A POLR3G
POLR3H PON2 POU2F1 PPARA PPIG PPM1L PPP1R12B PPP1R15B PPP1R16B PPP1R21 PPP1R26 PPP1R3B PPP1R9A PPP1R9B PPP2R2A PPP3CA PPP3R1 PPP6C PPP6R2 PPP6R3 PREX1 PRKAA1 PRKAB2 PRKACB PRKAR1A
PRKAR2B PRKCB PRNP PROSER3 PROX1 PRPF4 PRPF40A PRR14L PRR15 PRRC2C PRRG1 PRRG4 PRRT3 PRRX1 PRSS23 PRXL2A PSD PSD3 PSIP1 PSMA4 PSMB2 PSME4 PTAR1 PTDSS1 PTEN
PTGES3 PTGFRN PTK2 PTP4A1 PTP4A2 PTPDC1 PTPN3 PTPN4 PTPN9 PTPRD PTPRG PTPRT PUDP PURA PURB PXDN PXK PXYLP1 QDPR QKI QNG1 QSER1 R3HDM1 RAB10 RAB11A
RAB11FIP1 RAB11FIP4 RAB11FIP5 RAB12 RAB18 RAB22A RAB23 RAB31 RAB35 RAB3B RAB5B RAB5C RAB8A RAB8B RABGAP1 RACGAP1 RAD18 RAD23B RADX RAI14 RALGDS RAN RAP2C RAPGEF2 RAPGEF5
RAPH1 RASAL2 RASD1 RASGEF1A RASGRF2 RASL11B RASSF2 RB1 RBAK RBBP6 RBBP7 RBFOX1 RBL1 RBL2 RBM12B RBM20 RBM25 RBM47 RBM8A RBSN RC3H2 RCAN1 RCAN3 RCCD1 RCHY1
RDH11 RDX RECK REEP1 REEP3 REEP5 RELL1 REPIN1 REST RETREG3 REV3L RFX3 RGL1 RGMB RGS4 RHOC RIC8A RIT1 RLIM RNASEH2B RNASEL RND3 RNF128 RNF141 RNF145
RNF149 RNF150 RNF216 RNF31 RNF38 RNF6 RNH1 RNMT RO60 ROCK2 RORA RORB RORC RPA2 RPL13A RPL17-C18orf32 RPL27A RPL37 RPL37A RPN1 RPP14 RPRD1B RPRD2 RPS10-NUDT3 RPS6KA2
RPS6KA3 RPS6KA5 RRAGD RRM1 RRM2 RRN3 RRP1B RSBN1 RSBN1L RSF1 RSL1D1 RSRP1 RTL6 RTL8A RTN1 RTN2 RUBCN RUFY2 RUNDC1 RUNX3 S100A4 S1PR1 SACM1L SACS SAMD12
SAMD8 SAMD9L SAMTOR SAP30BP SAR1B SASH1 SATB2 SC5D SCAMP2 SCAMP5 SCLY SCML2 SCN1A SCP2 SDC1 SDC2 SDHAF2 SEC16A SEC22C SEC23A SEC23IP SECISBP2L SELENOI SEMA4B SEMA7A
SENP1 SEPTIN2 SEPTIN9 SERINC1 SERP1 SERPINE1 SERTAD2 SESN2 SESN3 SET SETD5 SETD7 SFMBT1 SFT2D1 SFXN5 SGK3 SGMS1 SGSM2 SGTB SH2B3 SH3BGRL2 SH3BP5 SH3GLB1 SH3PXD2A SHANK2
SHCBP1 SHMT2 SHOC2 SHTN1 SIK1 SIKE1 SIN3B SIRPA SIX4 SKA2 SKI SKIDA1 SKIL SLAIN1 SLAIN2 SLAMF7 SLC10A7 SLC16A10 SLC16A14 SLC16A9 SLC17A5 SLC17A7 SLC1A2 SLC22A23 SLC22A5
SLC24A3 SLC25A12 SLC25A23 SLC25A36 SLC25A39 SLC25A44 SLC29A2 SLC2A3 SLC2A4 SLC2A4RG SLC30A10 SLC30A7 SLC35B1 SLC35B4 SLC35D1 SLC35E1 SLC35F5 SLC36A1 SLC38A1 SLC39A6 SLC40A1 SLC41A1 SLC45A4 SLC46A1 SLC46A3
SLC4A7 SLC50A1 SLC5A3 SLC60A2 SLC67A2 SLC6A1 SLC6A8 SLC7A1 SLC7A11 SLC7A5 SLF2 SLK SLMAP SLTM SMAD4 SMAD5 SMAD6 SMAD7 SMARCA2 SMARCC2 SMCR8 SMG1 SMNDC1 SMOC1 SMOC2
SMYD2 SNIP1 SNPH SNRK SNTB2 SNX11 SNX12 SNX16 SNX5 SNX9 SOBP SOCS5 SOCS6 SOCS7 SOD2 SON SOS1 SOWAHC SOX11 SOX12 SOX4 SOX5 SP1 SPART SPATA2
SPATA7 SPOPL SPRED2 SPRY4 SPRYD3 SPTBN1 SPTY2D1 SQSTM1 SRCIN1 SREK1 SRFBP1 SRGAP1 SRPK1 SRPRB SRPX SRSF10 SRSF12 SRSF2 SRSF6 SRSF7 SRSF8 SRXN1 SSH1 SSH2 SSU72
SSX2IP ST3GAL2 STAG1 STARD10 STARD7 STAT3 STC1 STC2 STK11 STK17B STK35 STK38 STK4 STK40 STOM STX12 STX17 STX3 STX6 STXBP1 STYX SUCLA2 SUCO SUDS3 SUGP2
SUN1 SUSD6 SVIL SYAP1 SYBU SYDE1 SYNE2 SYNJ2 SYNJ2BP SYNM SYT1 SYT11 SYT16 SYT17 TACC1 TADA2B TAGAP TANC1 TANC2 TAOK1 TAOK2 TARS1 TASOR TAX1BP1 TBC1D13
TBC1D17 TBC1D2 TBC1D20 TBC1D2B TBC1D9 TBCEL TBL1X TBL1XR1 TBX19 TBX3 TCF4 TCF7L1 TCIM TEAD1 TENT5C TERF2IP TES TET1 TET3 TEX2 TFAP2C TFAP4 TGFB1I1 TGFBR2 TGOLN2
THAP1 THBS1 THEM4 THRA THSD4 THUMPD3 TIGAR TIGD5 TIMM17A TIMP2 TIMP3 TIPARP TLCD3A TLCD4 TLCD5 TLE4 TLL1 TLNRD1 TLR7 TM2D2 TMBIM6 TMCC1 TMEM109 TMEM121B TMEM123
TMEM127 TMEM138 TMEM167A TMEM168 TMEM170B TMEM181 TMEM200C TMEM245 TMEM25 TMEM267 TMEM43 TMEM47 TMEM50A TMEM50B TMEM64 TMEM87B TMEM9 TMEM9B TMF1 TMOD2 TMOD3 TMPPE TMT1A TMX3 TNFAIP1
TNFRSF10B TNFRSF10D TNFRSF11B TNFRSF19 TNFRSF21 TNFRSF8 TNFSF10 TNFSF11 TNFSF4 TNKS2 TNRC18 TNRC6A TNRC6B TNRC6C TOB2 TOLLIP TOM1L1 TOM1L2 TOMM70 TOPORS TP53INP1 TP53RK TPPP TPRG1L TPT1
TRAM2 TRAPPC10 TRAPPC14 TRAPPC4 TRERF1 TRIB1 TRIM22 TRIM3 TRIM37 TRIM8 TRIOBP TRIP10 TRIP11 TRIR TRPS1 TSC1 TSC22D1 TSEN2 TSG101 TSKU TSLIG2 TSPAN13 TSPAN9 TSPYL2 TTC9
TTL TTPAL TTYH3 TUBB4A TUBB4B TUSC2 TVP23B TWF1 TXLNA TXNDC12 TXNDC9 TXNIP U2SURP UBA52 UBAP2L UBC UBE2B UBE2F-SCLY UBE2I UBE2K UBE2Q2 UBE2W UBE3A UBE3C UBN1
UBN2 UBQLN2 UBQLN4 UBR3 UBR5 UBTD2 UBTF UBXN2A UBXN7 UCHL1 UEVLD UGCG ULK1 UNC93B1 UNK UNKL URI1 USF1 USF2 USF3 USP28 USP3 USP31 USP32 USP46
USP6NL VAMP3 VANGL1 VCP VCPKMT VEGFA VEZF1 VGLL3 VHL VLDLR VPS13A VPS13C VPS26A VPS35 VPS50 VWA1 WAC WASF2 WDFY2 WDFY3 WDR1 WDR20 WDR26 WDR33 WDR37
WDR82 WEE1 WIPF2 WNK3 XPNPEP3 XPO4 XPO6 XPR1 XRCC2 XRN1 XRRA1 YES1 YME1L1 YOD1 YTHDF3 YWHAQ YWHAZ ZBED6 ZBTB16 ZBTB18 ZBTB33 ZBTB34 ZBTB37 ZBTB38 ZBTB4
ZBTB41 ZBTB47 ZBTB5 ZBTB7A ZBTB8A ZC3H11A ZC3H12C ZC3H14 ZC3H15 ZCCHC24 ZCCHC3 ZDHHC1 ZDHHC17 ZDHHC20 ZDHHC9 ZFHX3 ZFHX4 ZFP36L2 ZFP91 ZFPM2 ZFYVE26 ZFYVE9 ZHX2 ZKSCAN1 ZKSCAN8
ZMYND11 ZNF12 ZNF134 ZNF148 ZNF180 ZNF2 ZNF202 ZNF217 ZNF236 ZNF239 ZNF250 ZNF264 ZNF317 ZNF320 ZNF326 ZNF333 ZNF367 ZNF383 ZNF385A ZNF417 ZNF441 ZNF443 ZNF445 ZNF468 ZNF496
ZNF512B ZNF532 ZNF543 ZNF587 ZNF597 ZNF622 ZNF627 ZNF652 ZNF696 ZNF697 ZNF704 ZNF711 ZNF714 ZNF717 ZNF746 ZNF772 ZNF791 ZNF799 ZNF800 ZNF805 ZNF827 ZNFX1 ZNHIT6 ZNRF3 ZRANB1
ZSCAN29 ZSWIM4 ZXDA ZXDB
